Organism: Homo sapiens
Source: miEAA, NPInter precursor

microRNAs (1):
- hsa-mir-107

microRNA set: has-circ-0001445
